Organism: Homo sapiens
Source: Harmonizome dataset DisGeNET Gene-Disease Associations (part 2 of 2)
Set type: disease
Association: gene-disease associations curated from genetic association studies
Measurement: genetic association by data aggregation from genome-wide association and other genetic association studies

Genes, continued:
MT1E DDAH1 TCF7L2 PROK1 ABR CADM2 PDCD4 CDH1 ELP1 ARG2 CBX2 FAT1 CIB1 RNF43 NAT10 IL37 TMPRSS4 ANGPTL4 IRAK4 KLF5 PI4KA LOXL2 ELK1 NTN1 NXT1
TP53INP1 SUMO1 ADGRG1 SRPK1 ING5 HNRNPDL ABCA2 KL SLC7A5 SFTPB CORO1C RRM2B ARFGAP3 AIM2 FCGR3A PHGDH ASXL1 TFAP2A TTC28 FERMT2 LGALS1 SH3BGRL MAGT1 DDC PRLR
CXorf66 HIF1A ENPP2 H4C1 CIRBP PRKD1 PLA2G4A PHLPP1 POP4 MCM3 POLR2E P2RY12 FBLN1 PBOV1 CLDN7 CYP24A1 IL15 MTUS1 SHARPIN SRSF1 RAF1 MOB3B HSD17B1 CXCL11 TBP
SLC25A16 PRSS3 AK6 PSMD10 THBD IRF2 USP12 BUB1 DDX52 ABCA1 TSHZ3 NANOGP8 PML NPBWR1 LRRC58 GCG SOX7 TMPRSS2 MT1G NAA16 H1-0 ALOX15 RBPJ EHMT2 ADAR
SNW1 CXCR6 PSCA ASRGL1 WWOX ACOX3 RSF1 ACSL3 RAMP1 CRYGC PATE1 PPIA STAT3 LPCAT2 WDR48 PIK3CB CPA4 ACOT7 TUBB3 CSRP1 UBE4B PPARA AQP9 CDH10 RNPS1
DNAH5 HSD17B13 GDE1 RECK PPP2CA TMPRSS11D UBC VPS52 CD69 CDK1 KLK13 SETX POLR2A LPL RASSF3 HCLS1 PRCP MCC CEBPA NAB2 SYK TERT HMGCR HNRNPA1 DCD
GIT1 POLA1 PKD1 CASR STARD8 PIK3R2 NGFR DGCR8 LYVE1 KIF4A UGT2B17 MT-ND6 LDHB SLC2A6 MEIS1 CSF2 HCRTR1 RPS19 XRCC6 AXIN2 HIF1AN GOLGA2 PAX9 YARS1 PIF1
MUC6 DGKZ EN2 PEDS1-UBE2V1 MAU2 TFF3 HSPA5 XDH ERCC2 RECQL4 PDLIM2 FOXF1 AVP CAPS PADI2 RIT1 USP15 PRSS55 CAMK2N1 ZNF32 HPGD SARS1 STIL PMP22 CHGA
IRX5 SGO1 CDC73 MCCC2 STEAP4 TGFB1I1 MSH6 TBC1D3G GAGE12C SPRY1 SRSF5 AKR1A1 RORA ALCAM ROBO1 CSF1 NAT2 TSPAN1 TCF12 PRRT2 LOC100288966 STX1A HPD CXADR SKAP2
GNA12 DCDC2 IGFBP7 PIK3R1 LRATD1 STAMBPL1 SPATA2 HSD17B4 ARHGEF1 HTRA2 UBE2L3 LIN28A XAGE1A ETV4 CLEC2D CD200R1 PTPRA MOK MELK ZNF331 ELAVL2 COMMD1 IFI27 CDY2B DYRK1B
ATP10A HIP1 PTGS1 GSTA1 MRPL41 ETS1 SSTR2 NOX1 LOX FOXK1 LRRC4 YBX1 SDC1 CLDN11 WDR19 AXIN1 CNR2 SPARC MCM7 ING1 TMSB15A CRABP2 CNR1 ACACA CIB2
LRP5 GPC1 RPAIN ZNF154 ADH5 PCDH17 LZTS2 LTBR ZFHX3 LTB4R2 DUSP16 MYH6 EPHB6 TOP1 PKM G3BP2 NOTCH1 BRMS1 AMFR SH2B2 EPHA5 RITA1 AGR3 SLC5A7 TRPC6
GOLM1 SMARCE1 ZBTB18 CBX4 CLDN1 USF2 SIT1 SMARCA5 RNF6 RBM5 LAMB3 PLAG1 NOC2L NHS MCF2L PDGFRL INCENP CITED2 AGK TWIST1 DEUP1 H4C4 CTAG1A CX3CR1 GLB1
YES1 LHCGR DNAJB1 ADAM2 PTEN BCAR1 ADGRA2 CD40 SPANXA1 GBX2 LPA PLCL1 SLCO6A1 WNT1 RNF41 RPS6KA1 PHF21B PHLPP2 SETDB1 SESN2 PGPEP1 CHUK GNMT SMAD1 GABRE
RALBP1 CDH13 NDUFB2 RHBDL1 EXOC4 PTPN6 ESRRG AGTR1 ID3 EPHB2 HSPB3 SMAD9 CCR5 CISH LYPD5 PTPRT L3MBTL3 STAT5A SPAG11B FGF11 CMPK2 KCNH4 BMP10 CD276 RSPO3
GABRG3 PLA2G15 AQP3 CCDC8 F11 RABGAP1L ARG1 GAN FASN RPS21 WEE1 MUC2 TM7SF2 TMBIM4 DLC1 GCHFR H2AZ1 COL11A2 EEF2 DNAJB7 DLGAP2 TRPC4AP ESR1 SDF4 STEAP1
TGFBR3 RGN CRIPTO3 PCGF2 DIO2 ADIRF CMTM3 LIN28B BAZ2A BRCA1 XRN1 ABI1 CPT2 ADCYAP1R1 CCKBR PSMB6 BLMH FTL WDR20 LAMTOR2 APLN SQLE E2F5 SFMBT2 TRIM24
PKN1 APOD PI16 AGER MT-CO2 UNG MARCHF8 ALPP KDM4B AMOT DES UGT2B11 HLA-G CD28 SCN11A SPC25 EDNRA LY6D FECH DDX5 RRM2 SLC35A2 MYO6 KDM2A TLR9
UBASH3B HAUS6 GAGE12I SLC18A2 SUB1 CYREN LDHA PTMA AMPD1 TIMP4 DCUN1D1 MAP3K3 SIGLEC1 SEC14L2 FHL2 DUOX1 IMMT ATE1 SOX6 MNAT1 CHAD ALOX15B FNDC1 HCRTR2 DAG1
KPNA4 DAPK2 IL27 CREBBP POLB IRF1 MCM2 PEDS1 CBR1 PKD1L3 MERTK NR6A1 TERF1 LCOR PTP4A2 F2RL2 KAT5 SERPINB5 EIF2S1 CTH GDNF BNIP3L CTNNB1 GNL3L ZNF280B
PSMG1 SMUG1 IL32 CREB3 PSG7 GRM1 CMPK1 MME ZYX SF3B6 GLI1 TBK1 ICAM5 CASP6 MAGEC2 LOC102723859 ILF3 NIPSNAP1 MAP4 MMP16 GDF15 HAVCR2 OSBPL10 LPAR2 ARRB2
BEST1 F13A1 KDM4A ACE TNFSF12 DST KIF3A KPNB1 TRIM28 SLC30A6 KLK7 LCP1 ZFP36 FNDC3A INSL3 UNC5D CXCL8 IFNA2 FKBP1A TSC2 NOTCH3 SLC22A3 TMEM79 CLCN3 ANGPTL2
TLR3 CCNA2 CTSL VPS51 ABCG1 PALB2 NLK PCSK6 WNT3A PHB2 CPT1A CRY2 CRYZ S100A1 SHROOM2 MEIS2 SELENOF CXCL3 CAND2 DEFB1 FKBP4 IREB2 SLC25A18 CGB8 SSTR3
MST1 TNFSF12-TNFSF13 H4C8 P4HA1 CST3 IFNG PTGES NFKB1 SIRT1 ZBTB16 RAD50 LYN ALOXE3 FAM3B LNPEP TRPM8 GLP1R CXCL6 TP63 WDR5 ANP32D LINC02210-CRHR1 ZUP1 WWC1 HAS3
AP1S2 RAD51B LAMC1 PIK3R3 IL18 KIF7 THBS1 SLC16A10 HMGA2 TTLL12 ITGB8 CMAS FN1 MAGEA6 CYP7B1 DNMT3A ATP6AP2 JARID2 PFKFB4 BBC3 SEM1 BMAL1 PIEZO1 DPEP1 DGAT2
ACVRL1 OPHN1 SIGMAR1 SEMA3C TSPY1 HSD11B1 TSC22D1 DBI PPID PRKCE MBOAT4 KLK6 GRP FASTK BST1 CAND1 UTRN KCNMA1 GDF7 ZMIZ1 COMT CRKL POSTN TACSTD2 SEPTIN9
CEBPD CHEK2 UHRF1 GHSR PSMB1 KATNAL1 MAP1LC3B HOXC6 MRGPRX1 CDK5R1 RREB1 ACSS2 PRLH MTHFR MDH2 ZDHHC14 DRD2 ACTG1 MAGEB6 ERCC3 ZIC5 RHOU CCR7 MZB1 TRPM2
KDR PCDH10 TIPE2 VPS37A CHRM3 NEDD8 ARHGDIA AIRE ETS2 ABCC6 TTN RPS6KA2 ARL11 GRHL2 GADD45A HSD3B1 SOSTDC1 HOXB7 KHDRBS1 MOB2 C10orf90 CCND3 GATM DLD PGF
BMP4 KIF11 SSTR4 DDX19B PDGFRA TRIM25 BUD13 PPL VDR LRWD1 SH3BP4 SULT2A1 ARF1 EIF3A PAK4 EPHA1 MMRN1 PAEP NR4A2 HSD17B11 MPC2 LGALS3BP TGFBR1 RHCG KLK10
SLC45A2 SIN3B PCDH9 TRIM23 ZMYND8 ERBB4 PCDH8 TBC1D9 NLGN4Y ANXA3 CCDC6 MASP1 MTAP ETV3 MECP2 BUB1B HCRT ZBTB24 SCGN SEMA3A KRT16 OSCP1 TMC5 MUC4 SELENOP
SPACA9 SUN2 DHX15 AVPR2 DIO3 CFD MEX3D KCNN3 NCAM1 SLC2A5 ALK IGFBP2 EXO1 CCT2 GLI2 GZMM AZGP1 IL1RN TFIP11 CCR3 TRIP13 TP53BP1 NGF PRRX2 AGAP2
SOS1 FOSL1 STK26 SLC39A9 PSG2 GREB1 HIVEP1 LITAF SMAD4 CBLIF HIP1R TACC3 UBAP2L RRS1 VAV3 SFRP1 SEMA3E MAD1L1 PRKAR2B MYC CTSK NAT1 XPO1 FOS MED12
PTCH1 PKP1 EGR1 PBX3 EPCAM ACCS LRP6 PNO1 MNX1 RHOA NTRK3 ALDH7A1 MAZ SMC4 RASGRF1 NDRG4 SST INHBA FFAR1 BUB3 TOP2B UCN TFG HCFC1 MMP13
PER1 ANGPT2 LARP6 HMGA1 KLK12 MSR1 ZFP91 SMARCA4 EFEMP1 CELSR3 DEFB104B MTNR1A PTGDS MTDH UTS2R H4C2 TFDP3 GRIA2 ACVR1 IL17B CLK2 MBL2 TUBA1C RNF20 BIRC7
POU5F1B GNRHR BDNF MAEA CACNA1D SLC14A1 PPARGC1A ELL2 CHRM1 DESI2 PPP1R13L NPPC KIF2A CX3CL1 SRD5A2 MPC1 EIF4EBP1 POPDC3 KLF13 DCAF6 BCAT1 UBE4A MAPK14 RLN1 TXNRD2
CXCR5 ACVR2A SALL4 BAD TRRAP IGF2BP1 NTRK1 TNFRSF9 EBNA1BP2 MAP3K5 PPT1 SLC14A2 LGALS7B SLC39A1 IL2 CYP1A1 COX5A GAGE12F CKS1B ADIPOQ TUSC3 PTGFRN GRPR BMP1 GRK5
AGTR2 BAG3 HSPA4 GTF2H4 MTA1 GPR68 TSPAN31 KMT5A DCAF12 IQGAP2 LGALS7 CXCR2 TM4SF1 SULT1E1 LMLN IMPDH2 ANKS4B SLC6A8 CDK2 RCE1 MT-CO1 RAG2 MBNL1 COX14 SOX5
NANOG UBE2N CDKN1C CRAT SRL SLC1A5 SPOCK2 PPARGC1B GNL3 MS4A8 PSMC6 APOA5 NRG4 TRAF2 ACTBL2 STAP2 RB1CC1 TRAP1 PTPRK CRMP1 MIB1 HNRNPM DKK1 BASP1 PRDX5
MPZ SIRT6 TRIP4 ARID4B DOCK2 PITX1 SIRT7 GDF9 BMP3 SLC4A7 AR SPHK1 COL4A1 HOXA10 HPRT1 S100A2 ITGB7 EMSY KDM3B GLDC TRIM11 TNIP1 IL13RA2 KLF4 NR2C2
GALNS HPSE NOS1 ABO HOOK3 METAP2 NUP43 SLCO4C1 SOX15 KDM4D IL17RB ADGRE2 TAFAZZIN ZNF385D TIMM8A FOXB2 NDUFA13 ANKRD22 TMED3 ITGB3BP MAP3K7 DAZ1 COPB2 ACTG2 KLF9
CD109 THBS4 NAALADL2 PRC1 PDK4 LY6E RHO SOD3 DSC3 DCAF1 THY1 METTL3 NCAPD3 CASP5 ABCB6 CDX2 SP1 CTLA4 DECR1 SF3B2 EPHA7 MMP11 MBD1 SPATA6L SALL1
TNFRSF11B FUT4 RALA MYLK PIK3CD PRPF31 AFP CDC37 HERPUD1 EIF4EBP2 HOXB13 PAG1 KDM4C PTAFR OSM EZH2 CCNG1 H4C14 TERF2 MARCKS SLC2A4RG HEY2 IL1B TMPRSS6 MUSK
CTSD HHIP MGAT1 IL11RA DTYMK AZIN2 PPP1R1A EIF4E ESRRB PIM1 PREX1 MSMP PGAM1 GLIPR1 FLACC1 PBX1 SRRM4 RPS6KB1 PROM2 MYRF RAP1GDS1 BCL2A1 ACAT1 TCF3 LRPPRC
NFIX SMAD7 HAMP EFEMP2 DSP SIRT3 PDIA3 PRIMA1 CXCR4 FH MYLIP CACNA2D2 VCP ALDH1A2 DMD FST HSPA14 CEP55 GNB2 SPARCL1 VMA22 NCOA6 CTSE APPL1 FFAR4
PRL CDCA8 TANGO2 TWIST2 PDHA1 KIDINS220 SDHC LRP1B CAPRIN1 CFLAR IGF1 CALR DDX20 WNT3 AHR BIN1 GINS1 EWSR1 POTEM SRY BTF3 TPCN2 MSN CLSTN1 TH
TNKS CD1D SUPT20H MPO AURKB SERTAD1 POLD3 PECAM1 WIF1 GREM1 TXNRD1 HMGCS2 ARVCF POLL SLC43A1 BAG1 EML4 NFE2L2 FEV SSBP2 SLC7A1 NCAM2 ERCC1 RCCD1 NR1I2
GNB3 CDH2 ZHX2 LYPD4 FZD6 PRKCB DDB1 MARCKSL1 SLC22A1 MCTS1 NOLC1 DUSP1 LSM1 SLC2A4 FLT3LG COL1A1 FABP5 PRDX2 HNMT PLAAT1 SATB1 ANGPT1 PXDN KCNH1 UGGT1
TNS3 FBXW8 SHOX2 NCF1 CRTC1 MAP2K5 FSD1 PRKAR2A ANXA10 SLC5A5 SREBF2 FLII CCL20 MIF TRIM33 CD44 LBR RCBTB2 AIP MAD2L2 GPR151 HNRNPAB HEYL GPR39 FOXO3
FGF13 EFS NRP2 GEMIN4 TNFSF11 RGPD2 BRD2 KAT8 RBM25 MED9 PLEKHF1 ROS1 STC1 AMOTL1 BACE2 LBP CEP57 RMI1 REG4 PLAC8 PIAS3 KISS1 SRCAP DUSP2 HSPB2
QRSL1 NOX5 MT1H XRCC5 ABCG2 BRF1 MCM10 PLA2G7 TLR2 LIPA IRX4 RBMS3 CCNH SARS2 ARR3 TFEB SETD2 RACK1 CACUL1 SCAND1 OAZ1 PSME3 UBE2M MMP3 NANS
RPL10 RMDN1 BCL2L10 DIAPH3 PPFIA2 PDLIM3 WDPCP MUC1 CDK20 CREM RBM6 YWHAZ MYO9B PSIP1 PLIN5 TET2 PEX14 RAB5A DDX39A TNFAIP8 SETD5 WASF3 MXI1 PRDX6 RNF149
CAPZB PRY MET CD63 FOXO4 WASF1 SPZ1 GOLPH3 HELLS APBB1IP BPIFA2 FMOD RAB40B LBH ID4 BRD4 SH3GLB1 TGFB3 FHL1 CYP17A1 IRS2 GLUD1 G3BP1 HOPX LGR6
NLRP2 HLA-C WLS KCND3 ARSF HTR1B ARSL S100A6 NTSR2 RXRA MAX TRIM16 EIF3D GBP1 OXER1 BIRC2 EDN1 ZPR1 ARMH1 TRPV2 CCR2 VIPR1 RRAS TCF7 SNED1
GPER1 DNER LEP ARHGAP6 CYP2C8 TRIM44 ITGAM SLC38A1 MARCHF1 RHEB MOAP1 PENK PTCD3 ZNF652 MKI67 RPS24 GSTA2 CYP27B1 MGMT MVP EIF5A LDLRAD1 PF4 SFTPD KPNA1
MLH1 MAOA PXMP4 CDKN2A ANTXR2 SNAI1 OLR1 HHEX WNT11 CRISP3 APAF1 HAAO TMEM219 PLAAT3 IFIH1 PIK3CG IMPACT ENO1 TXNDC5 CDH3 GPX4 ATOX1 LTF MAPT AMBRA1
DICER1 PLB1 GTF2H2 CRHR1 NTSR1 PTK2B RB1 THOC1 BIRC3 MT1B LILRA3 CD46 IL6 MFAP1 CGB3 TYMP ANXA2 PDCD5 PEG10 SLC31A1 SYP P2RX7 DDB2 VTA1 CPD
LATS2 ABCC3 S100A11 PKLR DNMT1 COP1 SUGP1 MS4A5 ST6GALNAC3 RASA1 CCL5 S100A4 SHH HTATIP2 NAP1L1 MSI2 XPC PRTN3 POMC FLAD1 ATXN1 AGT RBL2 ZNF266 GORASP1
HSDL1 TLR7 ELF3 MMS19 GNAS ATG4B TP53 CRIPTO NSUN4 BCL2L11 NR2E1 CIP2A GHRH DDX39B PMS2 SEPTIN4 DDX56 MED19 WWP2 EAF2 SKP2 AHSA1 NRP1 SPOCK1 POU3F2
ALDH1B1 GPR42 PIK3C2B TNFSF15 TYRO3 TBL1XR1 INSM1 ABCG5 ELANE PDE5A GAGE12E APC2 PLEKHH3 TXNRD3 FABP9 SMURF1 PSEN2 ACTB COPS3 YAP1 NSMCE1 RPL19 ABCC8 CTHRC1 FZD2
ADAM17 VEGFC BCAS2 LRIG3 CCL18 H4C16 ARMC2 BUD31 NBEAL2 CCN2 RMDN3 TPD52L2 MECOM ADCYAP1 B3GNT6 AQP5 PAK1 NCOA1 P2RX5 RASSF1 SYNE1 COMP IGSF8 PPP1R12A WNK1
MYB IARS1 GPC5 DSTN SLC7A6 PLD2 SMO POLG GDF10 LRRC26 MC1R OLFM4 PARD3 ING4 MTNAP1 NF2 HOXA9 DCXR SKI CDY2A MAPK7 DRD1 CSNK2A1 S1PR5 ZBTB4
CYP2D6 ST8SIA4 GPX2 TSPYL2 AQP8 APPBP2 ANXA6 PELP1 BGLAP DEPTOR CTAG1B AMELX UBAP2 TXNIP CCK WFDC1 GGT1 BCHE ITPR2 LILRB1 H4C3 PABPC1 EPB41L3 ETV5 VCL
GAD2 FAAH ITK SIGLEC12 F3 DCTPP1 SUGCT STAR MAP3K11 TFF1 KDM5B SREBF1 RAPGEF3 TCF4 NUSAP1 CDKN2B SCD DCC UGT1A10 HOXD3 DSPP PRAC1 KDM3A PPP1R13B PSMD4
WASHC5 NR1H3 SLC2A11 CREB1 SAFB H1-1 CYP4F8 IL17RA COL4A6 MMP9 CRYAB CAPN3 DNAAF3 CLDN5 RPS2 HFE FOXD2 RCHY1 IFNB1 COL18A1 MEP1A ZNF683 MTR PKN2 SIM2
TF VPS53 CAV1 DIXDC1 RGS2 LIG4 DHRS11 DHCR24 PSPN ITGA5 TNFSF13B FOXJ1 UGT1A7 SH3GLB2 ACP3 SH2B1 DLGAP5 VSX1 CBS CASP3 TLK1 BAZ2B HMGB3 CFHR1 PFN1
HYOU1 KLF12 INSR UNC5B PTHLH MBTPS1 SARAF MYO1B DAPK1 DUSP6 APOC1 SLC16A1 XPR1 PACC1 PRDM2 F13B SLC19A1 IDH1 TOP2A TGM4 PPP1R8 SERBP1 ADNP CD164 PTPN22
TIGIT ELF1 HSD17B12 PLA2G6 CHEK1 EFCAB13 CRBN KIT PMEPA1 ABL1 PIK3CA CHMP4C FOXR2 CEBPB NOL8 CEP70 DCTN6 GSTM5 TNRC6B CYGB FOXC1 NOX4 PTN ADRA1A BAP1
NACC1 FOXO1 ASAP1 CD36 THRB GRAP2 FUT3 SLC7A7 HSPA1A CYTH1 DMTN PRSS8 GCLM RTL10 BRCA2 PIP5K1A C1GALT1 PER2 IGF2R ALB IGFBP1 NUPR1 JPT1 CXCL1 ITGB1
MRTFA RAC3 TGIF2LX APOLD1 TEK CFAP97 PLRG1 NDRG3 ROR2 MDK TBX21 HSD17B7 HNRNPL AKT2 FBRS PRDX3 FZR1 P2RY1 KLF6 BNIP3 CTBP1 TGM2 GPRC6A STAT6 PTH
PLCG1 TAT BCO1 TPPP VAMP8 CXCL16 SPINT2 BABAM1 SOX9 UBE2I GPR137 KHDC4 SERPINA1 SWAP70 GSTM3 TSG101 CXCL14 PRUNE2 LDAH PSMD14 CCL22 DCK PPIG HMGCS1 HDAC2
SLC50A1 PRDX4 SOX4 EBAG9 CASP8 TNFSF9 NDRG1 HIC1 LZTS1 NR2F2 FGF19 CD151 TXN OXR1 SPAG9 PLAC1 PTK7 ERCC5 ADAM15 H4C12 CHD8 EPHX1 LMNA FRK GPR160
SLC16A3 DCLRE1C FYN LOC101060389 PAGE4 SPDEF SORT1 RBL1 MMP26 ROM1 BID STK38 PSKH1 CXCR1 FBXW7 LGALS3 RELA IGF1R APOBEC3B SUV39H1 DEPDC1B FOXF2 EGR3 IL2RB PDK1
TIMP3 TRAP SPEN TRIM36 THBS2 TYR CFL2 LMO2 GPX3 LXN INSRR MAP9 ACTC1 NR1H2 GRHL1 DACH1 S100A8 WDR77 SPATA19 CSNK1E ITPR3 PTPN11 SLC12A9 FOXP4 FDFT1
PLA2G2A PLXNA1 JUNB RPL22 FILIP1L GATAD2B BCL3 MCM5 IFI16 SERPINB3 ENTPD5 PDLIM5 ATPAF1 RASGRP3 WWTR1 PTGER3 IGF2 ANO1 CLCA2 LRIG1 SOCS6 PAK3 RAC1 MYL9 STK39
ALKBH3 BSG CCAR2 SHISA2 TROAP NDRG2 ADI1 AOX1 ZEB1 TP73 MUTYH MAGEA11 CBFA2T2 VTN SLC25A20 HSPD1 POPDC2 PTGER1 PTPN12 AKR1C3 RMC1 KIF2B RARB JAK1 TYRP1
KLK15 CANX ABCC1 NPRL2 NCOR1 MAGI2 INTS6 SERPINE1 GABBR1 CLDN3 DEPDC1 MAPK3 FRS2 GKN2 STARD13 UGT2B15 KCNA5 FRG1 ARSB CENPU SIK2 SLC52A3 POP7 HES6 CASP7
LSAMP VPS36

Gene list: Prostate Carcinoma
A prostate cancer that has_material_basis_in abnormally proliferating cells derives_from epithelial cells. (Human Disease Ontology, DOID_10286)
Link: https://www.disgenet.org/browser/0/1/0/C0600139
